Gene list: PMC10970167__F1
Species: Homo sapiens
Database: Harmonizome dataset PFOCR Pathway Figure Associations 2024
Description: The protein interactome of PDE4A, B, C and D with their interconnecting protein neighbors (Pathway Figure Optical Character Recognition, )
Study: PMC10970167
Link: https://pfocr.wikipathways.org/figures/PMC10970167__F1.html
Set type: pathway
Association: protein-pathway associations extracted from figures in published literature
Measurement: association by literature curation

Genes (30):
PAX6, GSK3B, MT-CO2, LYN, ARRB2, COIL, RACK1, LAMP2, CASP6, AKAP6, JUN, MDM2, ITSN1, GSC2, FYN, ATOH1, FOS, PCNA, TRAF1, OPTN, ABL1, DISC1, MEOX2, PIAS4, MEOX1,
GRB2, SRC, ZBTB1, AIP, ARRB1
